Organism: Homo sapiens
Source: miEAA, miRBase Cluster precursor

microRNAs (3):
hsa-mir-940, hsa-mir-3677, hsa-mir-4717

microRNA set: chr16 2270713 2274691
